Organism: Homo sapiens
Source: DSigDB
Evidence: approved drug, PubChem bioassay activity

Targets (26):
- NR1H4 (nuclear receptor subfamily 1 group H member 4): Potency 48.9662 uM
- PPARD (peroxisome proliferator activated receptor delta): Potency 12.2998 uM
- CHRM5 (cholinergic receptor muscarinic 5)
- HTR2A (5-hydroxytryptamine receptor 2A)
- RAD52 (RAD52 DNA repair protein)
- DRD3 (dopamine receptor D3)
- CHRM4 (cholinergic receptor muscarinic 4)
- TP53 (tumor protein p53): Potency 10.8707 uM; Ratio Potency (uM) 24.3365 uM
- MAP4K2 (mitogen-activated protein kinase kinase kinase kinase 2)
- BAZ2B (bromodomain adjacent to zinc finger domain 2B): Potency 39.8107 uM
- GFER (growth factor, augmenter of liver regeneration)
- DRD1 (dopamine receptor D1)
- DRD2 (dopamine receptor D2)
- PPARG (peroxisome proliferator activated receptor gamma)
- CHRM1 (cholinergic receptor muscarinic 1)
- HTR1E (5-hydroxytryptamine receptor 1E)
- APAF1 (apoptotic peptidase activating factor 1)
- MLLT3 (MLLT3 super elongation complex subunit): AC50_uM 16.33 uM
- AR (androgen receptor): Potency 43.6412 uM
- MPHOSPH8 (M-phase phosphoprotein 8): Potency 35.4813 uM
- NR1I2 (nuclear receptor subfamily 1 group I member 2): Potency 44.6684 uM
- MDM4 (MDM4 regulator of p53)
- PTBP1 (polypyrimidine tract binding protein 1)
- KCNH2 (potassium voltage-gated channel subfamily H member 2): Potency 3.9811 uM
- MDM2 (MDM2 proto-oncogene)
- DRD4 (dopamine receptor D4)

Compound: Chlorpromazine hydrochloride
